Disease: spermatogenic failure 47
Species: Homo sapiens
Database: Alliance of Genome Resources disease annotations
Description: A spermatogenic failure characterized by asthenoteratospermia,reduced sperm concentrations, and immotile spermatozoa with short or absent flagella as well as centriolar abnormalities that has material basis in homozygous or compound heterozygous mutation in the DZIP1 gene on chromosome 13q32.1.
Identifier: DOID:0112175
Synonyms: SPGF47
Parent terms: is a autosomal recessive disease; is a spermatogenic failure
Evidence codes: IAGP association of genotype and phenotype; IEA electronic annotation

Associated genes (1):
- DZIP1 (DAZ interacting zinc finger protein 1): implicated via orthology, IEA based on Dzip1 (Mmu) | implicated, IAGP
